decreased substantia nigra cell number
Rattus norvegicus, Rat Genome Database, Mammalian Phenotype annotations

decrease of the number of cells of the substantia nigra

Identifier: MP:0020726
Synonyms: decreased number of substantia nigra cells; decreased substantia nigra cell count; reduced number of substantia nigra cells; reduced substantia nigra cell count
Parent terms: is a abnormal substantia nigra cell number

Genes whose perturbation gives this phenotype (1):
- Pink1 (PTEN induced kinase 1): PMID:25421206
